Organism: Homo sapiens
Source: Human Protein Atlas

Genes (380):
A1CF, AAR2, ACIN1, ADAR, ADARB1, ADARB2, AFF2, AICDA, AKAP17A, AKAP8L, APOBEC1, APOBEC2, APOBEC4, AQR, ARB2A, ARGLU1, ARL6IP4, ARMC7, ARVCF, BCAS2, BRDT, BUD13, BUD31, C1QBP, C9orf78,
CACTIN, CASC3, CCAR2, CD2BP2, CDC40, CDC5L, CDK12, CDK13, CELF1, CELF2, CELF3, CELF4, CELF5, CELF6, CENATAC, CIRSR, CLASRP, CLNS1A, CLP1, CMTR1, CMTR2, CNOT6L, CPEB1, CPSF1, CPSF2,
CPSF3, CPSF4, CPSF6, CPSF7, CRIPT, CRNKL1, CSDC2, CSTF1, CSTF2, CSTF2T, CSTF3, CTNNBL1, CWC15, CWC22, CWC25, DBR1, DCPS, DDX1, DDX17, DDX20, DDX23, DDX39A, DDX39B, DDX41, DDX46,
DDX47, DDX5, DHX15, DHX16, DHX35, DHX38, DHX8, DHX9, DUS3L, ECD, EFTUD2, EIF4A3, ELAVL4, ESRP1, ESRP2, ESS2, FAM50A, FASTKD5, FIP1L1, FMR1, FRG1, GCFC2, GEMIN2, GEMIN4, GEMIN5,
GEMIN6, GEMIN7, GEMIN8, GPKOW, GRSF1, H2AB1, H2AB2, H2AB3, HABP4, HNRNPA1, HNRNPA1L2, HNRNPA2B1, HNRNPA3, HNRNPC, HNRNPF, HNRNPH1, HNRNPH3, HNRNPK, HNRNPM, HNRNPR, HNRNPU, HSF1, HSPA8, HTATSF1, IK,
ISY1, IVNS1ABP, IWS1, JMJD6, KHDC4, KHDRBS1, KHDRBS2, KHDRBS3, KHSRP, KIN, LARP7, LGALS3, LSM1, LSM10, LSM11, LSM2, LSM3, LSM4, LSM5, LSM6, LSM7, LSM8, LUC7L3, MAGOH, MAGOHB,
MBNL1, MBNL2, MBNL3, MFAP1, MTPAP, MTREX, NBDY, NCBP1, NCBP2, NCBP3, NOL3, NONO, NOVA1, NOVA2, NRDE2, NSRP1, NUDT21, PABPC1, PABPN1, PAN2, PAN3, PAPOLA, PAPOLB, PAPOLG, PCF11,
PDE12, PHF5A, PLRG1, PNN, PNPT1, PPIE, PPIH, PPIL1, PPIL2, PPIL3, PPP1R8, PPP4R2, PPWD1, PQBP1, PRKRIP1, PRP4K, PRPF18, PRPF19, PRPF3, PRPF31, PRPF38A, PRPF38B, PRPF39, PRPF4, PRPF40B,
PRPF6, PRPF8, PTBP1, PTBP2, PTBP3, PTCD2, PUF60, PUS1, PUS7, PUS7L, QKI, RALY, RAMAC, RBFOX1, RBFOX2, RBFOX3, RBM10, RBM11, RBM15B, RBM17, RBM20, RBM22, RBM23, RBM24, RBM25,
RBM28, RBM38, RBM39, RBM4, RBM47, RBM48, RBM4B, RBM5, RBM8A, RBMX, RBMX2, RBMXL1, RBMY1A1, RBMY1B, RBMY1D, RBMY1E, RBMY1F, RBMY1J, RNF113A, RNGTT, RNMT, RNPC3, RNPS1, RPUSD2, RPUSD3,
RPUSD4, RRP1B, RSRC1, SAP18, SART1, SART3, SCAF1, SCAF11, SCNM1, SDE2, SF1, SF3A1, SF3A2, SF3A3, SF3B1, SF3B2, SF3B3, SF3B4, SF3B5, SF3B6, SFPQ, SFSWAP, SLBP, SLU7, SMN1,
SMN2, SMNDC1, SMU1, SNIP1, SNRNP200, SNRNP25, SNRNP27, SNRNP35, SNRNP40, SNRNP48, SNRNP70, SNRPA, SNRPA1, SNRPB, SNRPB2, SNRPD1, SNRPD2, SNRPD3, SNRPE, SNRPF, SNRPG, SNU13, SNW1, SON, SREK1,
SREK1IP1, SRPK1, SRPK2, SRRM1, SRRM2, SRRM4, SRSF1, SRSF10, SRSF11, SRSF12, SRSF2, SRSF3, SRSF4, SRSF5, SRSF6, SRSF7, SRSF8, SRSF9, SSU72, STRAP, SUGP1, SUGP2, SUPT6H, SYF2, SYMPK,
SYNCRIP, TARDBP, TENT2, TENT4A, TENT4B, TFIP11, THOC1, THOC2, THOC3, THOC5, THOC6, THOC7, THRAP3, TIA1, TRA2A, TRA2B, TRMT2A, TRUB1, TRUB2, TSEN15, TSEN2, TSEN34, TSEN54, TSSC4, TTF2,
TUT1, TXNL4A, TXNL4B, U2AF1, U2AF1L4, U2AF2, USP39, USP49, VIRMA, WBP11, WBP4, WDR33, WDR83, WTAP, XAB2, XRN2, YBX1, YJU2, YTHDC1, ZC3H13, ZCCHC8, ZCRB1, ZFP36L1, ZMAT2, ZMAT5,
ZNF326, ZNF830, ZPR1, ZRANB2, ZRSR2

Gene class: mRNA processing
